# TFAP2C (transcription factor AP-2 gamma) (part 3 of 5)

Organism: Homo sapiens
Source: TFLink, small- and large-scale evidence

Targets, continued:
PLPP6, MEOX2, SLA, INPP4B, TRPM6, ZDBF2, PRDX3, ZNF837, PSMA4, GLYR1, TXNIP, PPP1R15B, GRTP1, DPAGT1, SPDEF, PHAX, EEF2K, HPSE2, DHX58, CALHM6, GPR4, GIP, GALNT1, SPMIP6, CLN8,
TMEM121B, MAP3K1, KLHL9, NUDCD2, CDK2, RND1, RNMT, EVPL, PMS1, CDO1, MCMDC2, LYRM7, C16orf95, MBNL2, PPP1R16A, ZMAT4, ADA2, SLC25A13, BEND4, BAP18, XYLT2, PRAME, TMBIM6, DDX19B, TBKBP1,
ZNF254, SDC4, WARS2, SPRR1B, P2RY2, TMPRSS3, PTCD3, FBXO32, SHMT2, SERINC4, GLI4, CDC42EP4, CAMKK2, EN2, SPOP, TASP1, RHBDD2, ZNF106, HSD11B1, DNAJC14, PCDHAC1, H2BC11, HINT3, TANGO6, DNAI1,
CSNK1G1, KCNB1, GPATCH11, NME9, PHLPP2, C20orf204, ASIC3, TMEM248, ZC3H15, MARCHF3, PDGFB, DLL1, NHERF4, FST, CCDC186, ONECUT1, GABRB3, ITGB6, ALS2, LRGUK, PARD6G, TRPM1, CFAP58, HAPLN1, PIK3CB,
LMF2, RHCG, SLMAP, HCN2, PRPS1, TSC22D2, ZNF346, FDFT1, DENND1C, TAFA4, ZNF385D, CPNE6, FXYD5, PIN4, ATG101, TACC1, PDZRN4, CENPE, ID1, EIF3G, PIK3R1, SLC45A3, PSMD5, PHF21B, RB1CC1,
SLC20A2, MATCAP2, NEUROG3, ZNF296, PITPNA, CNN3, SRPX2, SMIM12, FES, EDA, KATNBL1, TOB2, SALL4, TLE5, UNC93A, KAT14, CACHD1, UBE2QL1, KDM5B, TMEM87B, HIBCH, ZC3H13, CASR, GAB4, C10orf55,
ARHGEF16, MMP24OS, POLB, LYPLA1, GREM2, RABL2A, HTR1B, PEX3, EVI5, SLC29A2, LARGE1, DDX21, ANKRD13C-DT, ICA1L, MROH1, POLH, PSMD7, TVP23B, DRD4, ERP27, SUZ12, TFPT, ERFE, WWP2, ESRRA,
RPS16, TOR1B, VSIR, MECR, CD164, SMIM10L2A, FAM20B, ITGA7, TTC32, OBSCN, TMEM171, ARHGDIG, MSGN1, JAZF1, STX1A, SH3BP5L, PSG4, CALR, SRSF1, ZYG11A, LAMP3, LSM11, TMPRSS7, SERTAD3, PLGRKT,
MTRES1, LMLN, DTX3, PANK3, TBX20, RFX8, ARRB2, EIF3L, NEK2, TMEM231, CYB5R3, RAD51B, ANGPTL7, ZNF335, IGDCC4, GAS2L3, DNAH2, RBBP9, RARRES2, FAM222A, RDH13, JPH1, RUNX1, TCF15, GFPT1,
PTCHD4, BICD2, ANKRD49, TOE1, KPRP, ZHX3, GMNC, OMA1, ARAP2, OAZ3, RNF32, BHLHE40, CLCN7, HAUS5, GPR176, DOCK9, PDLIM4, LOC440313, NAA15, RFC5, TCEAL3, SIK2, HELZ, IL34, KHNYN,
CATSPERG, NAPRT, PRKAR1B, FAM219A, C3, RPL27A, SLC25A10, EXOC7, CCDC102A, FBXO25, FN3K, ARX, CEP152, RAB40C, TRAJ3, BUB1, WT1, SLC9D1, DDOST, OTUB1, TIA1, NAA50, VPS13C, MCHR1, CSRP2,
DLG1, IQGAP1, ZNF667, FBH1, FGF13, LMO3, TMEM191B, NUP58, AMBRA1, MTG2, SERINC5, CCDC90B, MYRF, NME1, ALPP, DYM, TNFSF13, EPHA2, BHLHA9, ADAMTS14, ATP6V1E2, NEUROD1, NAT16, VXN, LRRC8B,
ALDH5A1, HSPA4L, BBOF1, LINS1, INSYN1, ACBD5, CDK5RAP1, POU4F3, MAFF, SLC25A24, GTPBP2, NSG1, BEST3, CASS4, ELF4, PHOSPHO1, RSPO1, TMEM80, PSMD10, TGFB1, TRAPPC3L, SERPIND1, MYO16, PLXDC2, LRTOMT,
CHERP, SMIM8, BLZF1, FZD7, GUCD1, PKIB, L3MBTL2, DYNLT2, IFITM10, XPO4, MCTS1, IL23A, SLC34A2, FECH, TRIM17, RHBDF2, HSF2BP, PSD, KCNS2, PYROXD2, ACSL4, FKBP8, SLC6A6, CEMIP2, MLLT11,
GAREM2, PTGER3, IL7, BAG6, HVCN1, GTF2E1, NSUN5, BNIPL, ZNF732, HABP2, ZNF625-ZNF20, UBE2K, LXN, COMMD3-BMI1, PPP2CB, TYRO3, ZSWIM6, IFT57, LPAR6, TRMT112, ARF6, CDC14B, GANC, AKAP10, RNF41,
COL23A1, ELAPOR1, STXBP2, HAL, STK38L, TEX48, EPHA7, IGLV1-40, MDFIC, CCDC149, C8orf58, AGBL4, TRAPPC8, CYTIP, CLPSL1, SEPTIN11, ZNF613, MRGPRX4, SLAIN1, SELENOH, ARSB, SACK1D, GLCE, AP5S1, PNLIPRP1,
FRAT2, TGDS, DROSHA, TMEM68, SOX6, FRS3, FHIP2B, MAP3K12, YIPF3, CD244, COL9A2, ARID3A, IMP3, ZNF813, SNAP23, GPR50, KYAT3, MICAL1, CTH, DBT, CD14, LY6D, NEK4, SCUBE3, ZBTB49,
SPOCK1, DUSP21, IRAK4, SUSD2, NFKBIL1, TFRC, CUL3, COX7A2, KCTD6, PREPL, C8orf88, HS3ST3B1, TMEM121, CC2D1A, MED27, SHPK, ZMYND15, LAGE3, THADA, LANCL2, RGMB, INA, CDCA2, SLC46A2, BPGM,
CD82, GJA4, PALLD, CORIN, HSPA14, KY, MYO3B, MYCBP2, PLS1, PCF11, DOC2B, CCDC78, FHIP2A, LMAN1L, CRHR1, ZNF560, ACTG2, GKAP1, BAK1, TBPL2, ERICH6, PDCD2, SEC16A, TMEM201, C11orf96,
BMI1, SNX27, WIZ, AUP1, C1orf167, EFNA4, KIAA0513, IER5, EEFSEC, ACTG1, BTBD10, NOPCHAP1, LTV1, ANKRD9, EPHA3, GHDC, GPBP1, ARMC9, CASP6, RIMS4, PDE10A, CCDC122, NUP35, UTP25, MIR9-1HG,
ZNF660, ORMDL1, CLDN16, CFAP43, FER1L5, PRPSAP1, REEP5, SMIM32, AHCYL1, PRMT7, NFAT5, MCF2L, APOBEC3C, ACTN3, PIK3R5, SYNJ2, CNOT6, TCERG1L, G3BP1, SLC67A1, CCDC60, UPK1A, NOL4, MIIP, POU6F2,
TXNRD1, OBSL1, PTH1R, OGT, TRAJ29, ZNF219, HMOX1, INTS6L, TTC9C, MAK16, TNF, ARHGEF19, IPO7, DGCR6L, GADD45B, LGALS13, IL17REL, MAP2K4, TSPEAR, MYO1F, RBM6, NRP2, CNNM3, GALNT6, THUMPD2,
ANKS6, PPT1, TNFRSF4, VLDLR, SOX5, MT-CYB, PRSS48, UGGT1, TCF7L2, ERCC6L2, H2AZ1, LARP1B, PCDHGC4, LIMK2, DDX28, HID1, STXBP4, ZZZ3, LAIR1, DBNDD2, MCOLN3, GREB1, PPP4R1, MED30, SLC26A8,
RIMS2, SPG11, ABCA12, PSMC6, PPARGC1A, BRAF, PTAR1, FTL, TMSB10, RTN4, EIF5A, TRIM68, PRKCA, SLCO2B1, BEND3, CLDN3, INHA, COMP, HERC1, BTNL9, ADGRG4, LCP1, MOSPD3, IRF1, TMEM14C,
PARN, LGI2, MSH3, DNAJB1, INAFM2, CECR2, IGF2BP1, COQ8B, NEK9, MRPL27, PPARG, NKTR, FBXO30, CFAP73, BCAP31, GRPEL2, SGO2, ANLN, BTBD2, TOP1MT, TSC2, NEURL1B, KCTD1, HIF1AN, CTSA,
CAMTA1, PGM2, TJP2, ATP1A2, SYNPO, ADCY8, PSMF1, TCAP, GATAD2B, GJC3, NOC3L, RAB5IF, ATP5MF-PTCD1, ZC3H8, MSR1, PRDM1, FEV, SLC22A17, SLC13A2, ARL16, SNRNP40, PSMD12, ZNF718, RAB11B, ZNF37A,
F2R, ACP1, TMTC3, PITPNM3, TENT5C, NAT1, TMPRSS13, TRIM4, DPF2, F2, PNMA2, CARD19, FAM89A, TNC, KRTAP10-4, KDM4C, DLGAP1, PFKFB3, TSPAN5, COX6B1, ADAMTS1, MRLN, C9orf50, F12, MAPK14,
TAF2, MDC1, NOM1, DNAJC4, ARFGEF1, FBXL8, RASL11A, IGHJ5, PCM1, RGMA, RARS2, NCAM1, CP, RNPS1, STAT1, TMEM132A, GMEB2, BCAM, NUDT18, RMI2, PPP1R2, IGSF8, PPIF, P4HA2, ODR4,
POT1, SYP, METTL25B, DTX1, CCNI2, ACSL3, SLC1A1, KCNJ4, ZFP28, PIN1, DCPS, RALGPS2, LAMC1, MAPRE3, PRPF4, IK, IRF8, TGM2, LOC112694756, SLC16A4, SRPRA, TXNL4B, ITGAL, EIF4EBP3, KHDRBS3,
GTF3C1, GPR17, TJAP1, DENND4C, PLEKHA1, TPM3, IL15, GALNTL6, BPIFB3, ACADS, RBM7, AJUBA, CD58, SLIT2, ARRDC2, COL25A1, KLHDC7B, POLDIP3, TNPO3, MAMLD1, MEF2A, CTSL, RPS24, SPATS1, CPSF4L,
MEA1, PLEKHB2, NDRG4, CHIC1, ERBB3, MZT2B, RDH5, KCNG3, POLD1, CBFB, ECSCR, SLC6A20, SLC25A42, SFR1, TFR2, KMT2A, EPAS1, ATAD2B, STX6, RLF, CIROZ, ACTRT3, EPGN, WDR27, S100A11,
NDRG2, EXOSC3, CNEP1R1, PTPRF, MRE11, KCTD10, DHFR, NHLRC2, PRR5, RBM15B, PPP1R7, NPLOC4, S1PR5, ITLN2, PCNX4, RBM19, ZFAND2B, PES1, FCHO2, DPP4, CD79B, ALG10, HGFAC, ABHD6, UGGT2,
B2M, EIF6, IFT74, MTMR14, RWDD2B, ACADM, H2AC20, ABHD16B, TDRD6, IL5RA, LARP4, ST13, MSL2, GALNT8, SYNDIG1, TRIM28, CBLN1, DCAF11, SGSM2, RANGRF, MAIP1, PPCDC, BORCS7, TMCO5A, MRPS7,
ZCCHC18, TSR3, NOTCH4, SOD3, TNFRSF10D, FAM219B, YIF1A, ZNF700, NEB, APBA1, RAB5C, TMEM92, RCSD1, DCK, SAP30BP, REEP3, SLC7A1, F10, GLUD1, SIDT1, INHBE, ATF7, LRRTM3, CALM2, SLC38A10,
EP400P1, CHST6, GAPDHS, CHMP1A, FYB1, DUSP26, C11orf86, EPB41L1, PEX11G, RAB32, FAM186B, ENSA, NT5M, NPFFR1, TOMM70, SCN4B, THBS3, PLCH1, CEP192, SMTNL2, SPDL1, SIKE1, ZCCHC9, TRMT44, C9orf43,
DHRS9, ASCL1, C8orf33, METTL14, ACHE, SLC16A7, SMCHD1, C5, TRIAP1, ZNF28, CTNNBIP1, MTCP1, TSR1, SLC26A5, MINK1, FERMT2, MAB21L4, ZNF93, C1orf232, CDAN1, CCNA2, GAS1, MMUT, TELO2, POLR2J3,
SH2D7, UQCRC1, LAPTM4A, LTK, UCN, NAA60, AP2B1, MOK, IMPA2, ARK2C, EHMT1, PON3, PDE8A, TNFSF13B, RHOQ, RPL10, VAPB, BACE1, HPS1, TMED2, CLK2, ICOSLG, ERBB4, GET4, SEMA6B,
INTS11, PRMT2IP, PROCR, ZNF430, MCM3, ARFGAP3, DNAI7, DBNDD1, EEF1E1, LDLRAD1, GARIN5A, YKT6, ZNF442, KLHL21, GNAI3, DCAF12, KCNJ15, ABCA2, TGFB2, BRWD3, MPP2, SRP68, C6orf120, COX6C, ZBBX,
MRPS31, PGGHG, H2BC12, GAD2, FKBP15, CREB3L1, LZTR1, RUNX3, MORN3, ERICH5, SIRAL1, STARD9, TMEM176A, NTNG2, KRT1, GABRA5, HDDC3, GPR6, ZNF449, IREB2, RAC2, ZNF253, HMGCL, DDIT4L, IGHV3-35,
VBP1, STING1, ZNF337, ZNF207, ELMOD2, FAAP20, SYT14, SLFN13, PDK3, PABPC1, IQCC, LMTK1, ZFYVE21, APBB1IP, ZNF234, MED9, YY1AP1, RPS26, RABL6, LRRC3B, KCNC3, ATR, PLPP5, GPR20, PLEKHG4B,
SLC25A45, OSBPL9, IRS4, MBIP, KRT23, SYT5, DENND10, IL19, WASHC5, HDHD3, CNIH3, HARS2, UPF3B, EXOC8, POC1B, L3MBTL4, PLCB4, RNASE4, ADM5, HBA1, TIMP1, DNAH1, KIAA1614, GPT, TBC1D10B,
NHSL2, ADCY5, PDCD2L, SIL1, CR2, LRRC2, DLK1, ZNF404, GLG1, GALK2, KRTDAP, RAB9A, PRSS56, UBAC1, TAF12, ST8SIA2, BAD, LIPT1, SAMD15, GOLM2, ARIH2OS, PRPSAP2, EPHB6, SSBP3, TBC1D22B,
NTSR1, GNPTAB, FOXD3, YPEL2, LRCH4, XPO5, INPP5J, SERINC2, AMIGO1, L2HGDH, INTS15, MMP16, HDAC3, TMEM114, TSGA10, RPL7, NT5C2, SLC4A2, MRPL10, ACACB, CD40, CEP350, SLC3A2, EHBP1, TSEN15,
SPACA5, SF1, E2F8, CPLX3, LEMD1, JPH2, SLC22A4, KCTD3, ATPSCKMT, DENND5B, CHID1, COX17, SHB, CGB1, MSH2, ZNF714, SNX18, QPRT, MED15, SPMIP8, TENM3, ERC1, AMIGO2, BMP6, DNAJC10,
MBNL1, POP1, ZNF724, WDTC1, NCLN, LYRM4, STC1, C11orf91, LOXL3, RPS18, CST11, EEF2KMT, AP2A2, OFD1, CAMTA2, MTF1, NINL, JMJD6, SOST, TBCE, PIGV, TNKS, KLHL8, RPL9, GEMIN5,
PLA2R1, ORC3, NIP7, GOLM1, KIF7, NCKAP5, NPPC, PHKA1, HCST, GLRA1, TP53I13, DPEP2, SPNS3, CRPPA, TINF2, RPL35, TMEM191C, PEX26, SRSF9, ZNF846, CDH11, NOL3, CPT1B, ADGRL2, AKR1E2,
NBN, HIP1R, OR1A1, CSTF2T, TNS2, FAM149A, CDCA7L, TIRAP, CEACAM16, ZNF740, KIF22, EP400, CTIF, TRIB3, NABP2, GOLIM4, MYOC, NSUN7, IMP4, RAB3A, STAMBP, KAT2B, APOM, UBA7, HRH3,
TSNAXIP1, FSBP, VPS9D1, SHLD3, HELB, NUP214, GPD2, LINC03043, POF1B, FHL1, HNRNPA2B1, RPS6KA2, RBM22, DMRT3, MFSD2B, TLN1, TMEM160, CABLES1, ABL2, CCP110, ATXN1L, ILDR1, STRA6, NCAPD2, SLX4IP,
SUPT4H1, FAM181A, STX11, PGBD2, SORBS3, BNIP3, GAL3ST1, SEMA4D, NUP210, ZNF517, ZNF800, MYOT, EIF3A, RYBP, MFSD6L, TRIM9, STXBP6, TPH2, AVPR2, C11orf24, PPP1R13L, KLHL38, MTERF3, MZT2A, ELK4,
POLR1B, LRRC32, SPRING, AP5Z1, PIM2, PRKACB, BRSK2, SPTY2D1, THOC5, RXRG, CD8A, ADGRG3, NEUROG1, RAP1GDS1, CCDC82, ERLN, SPOCD1, RHOA, PLEKHA2, FZD2, AP2S1, NDUFA11, VAX1, TMEM125, PRDX5,
NFATC3, CHMP6, MTDH, OSMR, ACVR1, TRPC6, GSC, GAK, FBXO3, GXYLT1, AKR1C2, IFRD2, CEP55, ABCA3, GNAO1, EML5, CCL2, TFDP1, GPR156, TBC1D30, NBPF15, MCEE, IRF2, MTERF1, RALA,
AGAP1, PSTPIP2, UBE2D1, HES1, SMIM30, USP45, DEK, TSHZ2, JAK1, PIAS3, TMED3, TMEM268, ARL14EPL, CDT1, CD28, HES6, PHACTR2, MON1A, SARNP, FAM185A, ZNF320, DDR1, UFD1, CEP19, MAP4K1,
ESYT1, ADAM12, ARMCX5, DBX1, MRPS10, PHB1, ACBD6, SLC39A2, FCRL6, CCT6A, SLC30A2, TSPAN2, SLC52A2, RAD54L, DSCAM, NFKBID, LRRC31, FAM222B, CWC27, H2AC12, SNX19, PRELID3B, LIMK1, ABTB2, PIPOX,
PDK2, C2CD4D, RTN4R, ZNF746, FAM229A, ANXA8L1, ELOF1, SLC24A4, DERL1, RPS3, OGDHL, UPP2, RIOX2, PTPRO, BTN1A1, PTGDS, INMT-MINDY4, SLC10A7, IDH3G, PRND, LYSMD4, AGXT2, REL, PPTC7, RAG1,
FLNB, SLITRK3, CAMK2N2, FAF1, PAK6, NTRK3, IGHJ6, SCYL1, ICAM5, NUDT17, OSBP2, CFAP69, LRWD1, TIMM23, SYT6, TTYH2, ZNF438, FBXW7, AFDN, C10orf143, ACTR3B, NTHL1, YWHAQ, ACTL6B, PLPP1,
GLA, FBXO22, STOX2, NDUFA10, PDX1, ZNF486, TSFM, KSR1, HSPA6, AP1M2, ITGB5, ZNF639, STEAP2, YWHAB, OAT, NPC2, AEBP1, TNFRSF10C, ROCK2, TMEM187, PRR34, MOGAT2, BOP1, NPIPB2, UMPS,
LRRC8E, TEAD3, NXPH1, C2CD4A, CTDSP2, DPP10, PWWP3A, SRRM5, MAP1LC3B, GIPC1, TRUB2, SMAD4, RSF1, SFRP1, SCAMP1, CD200R1, EPHB1, OLFM1, RRP8, UBR2, TMEM106A, ZNF460, TFB2M, CYFIP2, ANXA4,
MRPS25, SGPP1, BMP7, BICDL2, TRAM2, KIFC3, GNL1, TBCCD1, RGPD8, GTF2E2, KLHDC4, OTUD6B, CHAC1, TMEM255A, DUSP10, CA10, TMEM105, TMA16, UNC79, D2HGDH, ANO5, PDGFC, SENP1, NACA, MYPN,
ZG16, ZNF730, MRPL1, MAD2L1, NPFF, TMSB4X, CSRNP1, ARID5A, NPNT, ZNHIT6, ARHGDIB, KCNE3, LCP2, MALSU1, AKAP3, SGSM3, SHISA8, KLHL13, SLC36A3, SLC1A2, BORCS5, SF3B6, NLRP7, SNAP47, PAPSS1,
RANBP10, SV2A, EFNB2, C8orf34, NCBP2L, LGALS8, SLC12A3, CHRNA9, PELI3, SLC51A, MDFI, RAD51, PI4K2A, CLDN12, RSRC1, LRRC3C, LDHA, HOXD12, HS2ST1, CCDC175, ORC6, ATF3, KLHL22, PANK2, MAP1A,
CXCL8, CHRD, CHAF1A, SLC17A6, FAM199X, EIF5, EPHB4, EEF2, LNX1, BTBD3, PLOD3, SNTG1, ADCK2, RAG2, APP, CLCNKA, NFIX, MPP1, GCSAM, NDUFS7, WDR89, CDCA8, LARP7, VSNL1, CYP19A1,
MBD5, ZDHHC3, RP1L1, ZNF284, UFM1, ACVR1B, YDJC, MINDY4B, GRM2, PSG8, C1QTNF5, DOC2A, TUBGCP2, RAC1, PACC1, VAT1, MAGEL2, RAD54B, ITCH, CHCHD3, NYNRIN, SH2D3A, ZIC4, UPK3A, FLVCR2,
XRCC4, STAMBPL1, LSAMP, DUS3L, MATN4, SAXO2, NCEH1, DENND6B, RASSF10, UFC1, SEPTIN2, BLCAP, AMZ1, GINS1, MTUS1, TRIM14, RAC3, PPIG, REEP4, NGLY1, TMPRSS6, GNB4, CHD1, TATDN3, FUT8,
TOP1, WDCP, PCDHGB1, ZHX2, SCN1A, GLRX, PER3, SLC22A2, NDEL1, GTF2IRD1, LATS2, CDC16, PIK3CA, HNF4G, UBE2H, MYO5A, ZNF574, NPL, KIF20A, NFE2L1, MSTO1, NWD1, KIAA0825, MAPK8IP3, TPK1,
CASP7, ANGPTL4, TP53RK, APMAP, SEC14L6, SREK1IP1, VPS29, TMEM134, TTC22, USP3, AGFG2, TIPARP, TGFBI, MED14, TM4SF19, PLCXD2, FGF19, DESI1, ZNF75A, ATP6V0A2, DDIT4, PLAT, UQCRB, UNC5B, COPRS,
KCNQ4, P2RX2, BMF, ENDOD1, PPP2R2A, PITPNM2, BAHCC1, TRIM25, ZFAND4, LTA4H, UBXN2B, FGF4, POLN, USB1, MB21D2, SDC1, TMEM164, ZDHHC18, GPR37L1, SECISBP2L, RPP25L, NEK8, FAM131C, TFAP4, GFUS,
IQSEC3, RIN2, IL5, ESRRB, GABRE, TBCEL, PSMB2, FAR2, MANSC1, OOEP, BRD1, GATA3, UGT1A5, ZRANB3, IGSF22, PDZK1, FANCC, SULT1E1, TNFRSF10B, SLC1A5, KPNA3, MCM6, CCDC71, TRIM27, VRK1,
ZDHHC11B, ZNF439, DEMA1, ASIC2, ATCAY, NUDT7, MRRF, MPST, ZNF680, PAPOLG, SH2D6, CLDND1, MICB, CNTFR, SPECC1, ZBTB22, DIDO1, MPG, SH2D3C, TJP1, C1orf105, FTH1, OLIG2, WSCD1, FNTA,
NOA1, PIAS4, FFAR4, CPXM1, IL13RA1, MUC20, SERPINF1, OCEL1, CCM2, UTP23, TGFBR2, ASCC2, DSP, GYPC, GLOD4, TRIM39, VPS26B, KNSTRN, SLC51B, NDUFAF7, IRAK1BP1, RAPH1, ATXN1, FLRT3, BBOX1,
GEMIN6, SLCO1A2, RIPK4, SLFN11, THSD7B, ALPL, RNF207, AFF1, SLC25A23, TREML4, RBM8A, LETM1, MON1B, H2AC6, KRT80, MT-ATP8, DYSF, C5orf67, CAPN10, GDF5, PLLP, PTGES, NDRG1, ABHD8, GSS,
SIRT5, VAMP3, BCKDHA, METTL3, SRSF6, MAPK1, DAP, PALMD, RBL1, MED13, NOP58, TM2D2, GHITM, BSCL2, MFN2, PCNX1, ADA, SRP72, RNF19A, MANBAL, TAFA3, TK2, HAGH, TEC, YIPF7,
STYXL1, SETD1B, EEIG1, RRAS2, CTRL, YPEL5, AGO1, LMCD1, SLC68A1, MED22, ITPKA, VAMP4, LURAP1L, CEP170B, ATP5F1E, PAG1, VAMP8, SYNGR2, COMMD3, KCNMB1, FRMD5, PBRM1, MEGF11, RDH8, DMGDH,
SLC9A6, SPTBN5, TEX38, SRRM2, EEF1AKMT2, PNKD, PXN, GPAT3, CTR9, MLF2, SCPEP1, ZNF100, NCAPD3, CCDC9B, FGF22, H1-3, PLD3, TXNDC16, PTH2R, TGM1, P3H2, RPL14, GDF7, RBM15, TM9SF4,
BCL11A, FBLIM1, POR, RRBP1, CLEC4D, SPATS2L, C11orf71, TMEM69, RP9, ATRX, HS3ST6, PPP3CA, EFR3A, CDKN1A, OPA3, ZNF395, MARK3, ANKRD23, RPA1, ARAP3, ZNF169, ANGPTL6, ANKRD50, TMEM9, CCDC97,
PROSER1, SEC11C, CLEC2B, ANAPC15, TBX3, SNRPB, SLC30A5, RUFY4, MAML2, NUDT4, MTA2, TLK1, TNNC2, MFN1, FBXW11, DDX49, HMGN4, MCL1, CDKN2AIP, OSBPL11, ALKAL2, ZNF473, GATC, KIF18A, PARM1,
FAM184A, CRK, LRRC28, DRC3, TZMP1, PRSS41, PPP1R18, KDM2A, ZNF675, CASP14, FBXL9P, HECTD3, OPTN, ING1, PFN2, NAT9, PCDHB16, CDH23, SEMA6D, TET1, STK24, TAS1R3, EGR1, ISG20, DRC5,
H4C1, CLEC11A, PPIL4, SLC6A11, MARF1, THSD8, HGS, TMCC1, C14orf180, ZNF462, HOXC9, LCTL, TNFRSF18, RPS13, PRDM9, TLE1, RAD50, MEX3A, RMDN3, NLGN2, MOCS1, ARAF, PCDH18, STT3A, FTSJ3,
TGIF2-RAB5IF, SLC35F1, CDK5RAP2, ZDHHC6, CCDC57, PPP6C, LY9, GCNT1, ZNF786, FERMT3, WDR62, RBAK-RBAKDN, GOSR1, LRATD2, POLR2M, YIPF6, ZBTB44, ZNF652, LRRC75B, FZD10, PEX1, TESK1, NLRP1, TBL2, IRX4,
FRMD7, TERT, RAB3D, SLC5A9, GPAA1, GMEB1, CYFIP1, PTBP3, STX5, TMX3, ARPC4-TTLL3, STARD8, SH2D2A, EYS, PSEN2, CD300LG, HSD17B3, CHODL, MSS51, RAD51D, CD27, ZDHHC13, TTPA, CADM2, GALM,
AANAT, EFNB1, SPTB, ARFIP1, RHPN1, HAPLN3, RIOK3, GOT1L1, PLD4, HOXA3, MLLT3, LCE1B, EXOC3L4, GRAMD2B, RBBP8NL, ZNF316, RPL18A, MTMR12, PYCARD, IBA57, DUSP12, PRR14, ABL1, PRRC2B, RAE1,
RIMS3, PBDC1, ZMYM6, ZFP2, WDR1, MIMS2, EBF2, INO80E, NEU3, MKRN1, ARIH1, TCF3, ADAM28, HNRNPM, LOX, LOC114841037, FAM53A, PRPF3, ZNF322, DYNLL1, AP5B1, C1D, PDCD7, KCTD20, EPHX1,
LAMC2, WNT5A, ADRA1D, NPTN, MIP, DOCK11, FARSB, CPT1A, ERI2, CDH15, PRDX4, LEPROT, TRAK1, ENPEP, SH2D4B, ADD2, SNX21, CADM3, NOP53, GNB2, MYLK3, SLPI, GADD45A, CYP51A1, HPCAL4,
SET, CCNP, CEPT1, PET100, NHLRC1, BCKDHB, FCER1G, DRC8, ZNF467, FBXO16, LRRC71, ZFYVE28, SAMD12, NME4, FZD5, SLC6A12, CTDNEP1, CD276, CRYBA1, FARP2, PDE1B, MORC2, OLFML2A, FIS1, HAUS4,
KCNH2, SPAG4, IFIH1, REPIN1, AGPAT5, LMNB2, TEKT2, CDK11A, KIAA0753, PUDP, PKD1L1, MSRB3, ZNRF3, NUMB, GEN1, C2, ATXN7, PRSS38, STBD1, TLL1, DCBLD2, TPP1, PTPRN, FKRP, CDC37L1,
CIBAR2, LIX1, VPS13A, FANCI, UBA1, STYXL2, USO1, DAAM1, TIMP3, C1orf159, ZNF440, SMIM29, LYPLA2, CCDC71L, SETD9, TOR2A, ARB2A, NDUFA8, ECRG4, PELO, TUBB4B, DDR2, CENPT, TMEM18, ZNF7,
MCUR1, PTGER2, RABGGTB, RFWD3, KCND3, RWDD3, CTBS, MROH6, COQ10B, CENPC, INSIG1, AIDA, KTN1, VAV2, PPM1H, CCDC12, STRA8, NDST1, SHH, ERVK3-1, RPS7, ABCA7, GPN3, NDUFC2, REM2,
DPYSL3, OLFM3, ADTRP, ESF1, LMNTD2, SYBU, CACYBP, SPINT2, SOX15, ERAL1, NECAB2, STIM1, SOX13, FRAT1, ANKRD52, NFKB2, STK38, RPAP2, AMACR, NPDC1, GPR12, OSBPL10, CAV3, PGM3, MYLIP,
AIPL1, TRA2B, ELL2, TRIB2, MAML1, M1AP, SLIT1, SURF2, TIGD4, MARCHF5, SOX10, INO80C, CAPN1, MTIF2, ABCD1, ZSCAN20, CLU, CNBP, BACH2, ARSD, ZNF16, ZBTB48, VMP1, SPC24, ZNF600,
SDF4, ARHGAP36, BZW1, SYT10, DCAF17, ANKRD16, SGTA, PACRGL, AKAP8L, MTX1, ADGRL1, IQGAP2, SLX4, KIAA0319L, TYW1, EVI2B, THRAP3, STK35, CENPM, TXLNG, SERPINC1, CCDC6, CYP27B1, CD209, WWC3,
PREB, RTCA, MAFK, ACBD4, H2BC5, DPCD, ZNF408, SSR1, CEBPE, EXTL3, HAUS2, SERAC1, XAB2, NDUFS8, WNK1, TM7SF2, TAFA5, ANKAR, SLC17A9, NOP16, TALDO1, ABI1, DIRAS1, RESF1, CCDC42,
TXNDC12, BBX, SYS1, MCF2L2, C16orf46, OPRL1, ADGRA1, MSN, FAM151A, IL11RA, PRDM16, PSME2, PCMT1, NKX6-1, MADCAM1, RPS14, GNG8, AZI2, KCND2, ATAT1, XKRX, PINK1, NF1, LY75, MAN1B1,
UBALD1, ITGAX, KIAA2012, TP53I11, NFE2L2, METTL21A, VGLL2, SCFD2, FZD9, ZNF496, ZBTB45, GUCY1A1, GDF5-AS1, RENBP, CRIPAK, RSBN1, TRIM3, TXNDC9, ARHGAP11B, CASTOR1, KCNN3, ADHFE1, RFX6, TLCD5, SLC35F5,
MEGF10, TTYH3, ZNF420, RGS20, PIK3C2B, NAPSA, CRIP2, GALNT18, DCTN6, LORICRIN, F3, GPR27, PLK3, ADAM9, RHNO1, NBDY, ZNF350, FLI1, MPO, LPIN3, HAUS6, CDH24, MSANTD2, PPIL2, CHAF1B,
USP50, SPACA9, KIF3B, MTMR1, RAB40AL, CYRIB, LHX6, PPP2R2D, MYO7B, SSNA1, ERMP1, APOL1, COL2A1, SRR, ZXDC, LIPG, CASD1, EGR4, RSU1, CFAP157, TMEM108, VPS37A, HTATSF1, C1GALT1, CDK9,
MAP3K3, PRMT5, FAM9C, SAMD8, GGN, ERCC6, IARS2, TRIR, ALKBH2, ZNF583, FASTK, KISS1, MKRN3, SGO1, ELOVL4, ZBTB6, DYNLRB2, FEM1C, C1orf94, GMIP, CRYAB, DMKN, CLCF1, ZFYVE27, ACBD7,
CRTAC1, RNGTT, ZNF324B, ENC1, GDF6, LINC03040, ATP1A3, ECT2, P2RY1, MDH2, ZNF235, RBM38, AKIRIN1, QRICH2, MATK, PFAS, COL18A1, SCN8A, PEAR1, CDH22, PTEN, ACOT8, PREX1, ANKRD42, CLUL1,
SV2C, TAF1C, WDR44, KDM6A, ELOVL2, DNA2, PXK, USP28, TRIML2, PPA1, PEDS1-UBE2V1, SCAMP4, SNRPD1, CPNE1, ZC3HC1, DSC3, HYPK, DNMT3L, ENPP3, SH2B3, CD34, TNK1, ZNF485, PIWIL1, MAP1LC3A,
ARMCX4, AR, ADCK1, SAMD13, BRMS1L, LRRIQ3, DYNC2LI1, MASTL, NTN1, ALG6, ABHD3, TMCO4, PRSS45P, KLRG1, TUBGCP6, FHL3, AMBP, M6PR, SRA1, COMMD4, TBCA, CDK7, FAM171B, SPRYD7, APPL1,
MAGEB1, RNF19B, STAG2, TIAL1, HOXB8, TOX4, TRGV3, SNAI1, ATP6V1C2, CEBPA, AGAP2, C3orf38, GNS, NEK6, ATP10A, PPHLN1, AKAP5, LASP1, LRRC1, JSRP1, BMPER, CDH20, NPFFR2, APOBEC3H, ZIC2,
GJB5, TRAC, TFF2, IL1R1, CAMSAP3, MPDU1, CMPK1, NINJ1, PHF11, MTLN, DDX5, PRXL2A, ZMYND19, HARBI1, SGK2, SFTA3, HSPA9, TRBV30, LDHB, CEP43, NBEA, CFAP91, TMX1, BGLAP, VPS51,
ANO7, MIR1915HG, ELMO1, HSPA13, FBXO4, ZNF850, CTHRC1, ANKIB1, RFC1, LY6K, C10orf62, MYH9, PREX2, IGDCC3, STUB1, YWHAH, CTBP2, DDX60, CYP26C1, SLC26A1, NLRP14, DOK2, TDRP, DMTF1, UBE2D4,
EPB41L3, CFAP99, KALRN, TRPM8, SLC49A3, HIGD2B, PDE12, OAS3, DRD2, FYB2, RAB23, NEDD4, PEX12, WTAP, TANC1, PTP4A1, FOLR3, FSTL3, RTRAF, CNDP2, FAM241A, EIF2AK3, TRPC1, HINT1, SYT3,
ANKRD62, SFTPA2, TUBB3, INKA2, CIAO3, ING4, PER2, GCNT2, NR0B2, VSIG8, EXOG, DHRS7, TNFRSF1A, TOMM7, CPAP, TRIM46, GCNT7, ZNF124, NEUROG2, AKT3, BRD3, KCNC1, MGST2, LRRC26, GCAT,
FAU, OSBPL7, GGA3, POLR2K, ING3, ZBTB41, CKS1B, IPPK, ERMARD, TXLNA, ASNS, AEN, GPALPP1, FAM217A, GADD45G, PHYH, SSC5D, MAN2A1, PICK1, LHB, MYBPHL, LPCAT3, ANKRD63, MORN4, FLT3,
CEBPD, KCNJ12, COXFA4L2, RAD23B, SLC38A7, CDC25C, CEP128, ACAP2, PDZD11, RAMAC, LAMB2, WFDC1, SGMS2, QTGAL, REXO5, ZNF148, SCG2, CFAP210, SON, BEAN1, CD151, PTAFR, NISCH, ZNF852, NFIA,
PRSS50, MTPAP, TPSAB1, ZBTB1, WFDC10A, KIAA0319, NUF2, SPRY1, AKAP8, KIRREL1, MS4A7, CHST14, SYPL2, STAG3, INMT, PGBD1, SLC44A1, CNN2, DELEC1, PRKN, ARMCX6, SPAG8, IER3IP1, POM121C, ROPN1L,
HP1BP3, TRIM62, FITM2, SEC14L5, VRK2, FH, TSTD1, MMP19, PHF13, EIF4B, PCDHGC3, MRPL45, MALL, RDH11, RABGAP1L, MTRF1L, TBX1, HPN, ATG2A, ZNF217, GEMIN2, ZNF416, NECAP2, FAM174A, TFPI,
TAGLN2, ACOT2, OSR1, CLIC5, HUS1, MYOM3, TCF7, PHACTR1, TMEM9B, ANKUB1, MOB3B, DDX24, CPEB2, DFFB, HSPB2, UBTD1, FIBP, BLACE, ALG5, FBXO28, FBXL16, NDUFS6, UNG, H1-4, RNF187,
ANGPTL1, CTDSPL2, NIM1K, ADSL, RNF183, SAYSD1, EMP2, SHPRH, QTMAN, LRFN4, SMDT1, SRPK1, MAP3K5, MTCL2, CNST, MTMR2, PLA2G1B, EPDR1, FASTKD4, GOLGA4, TRAJ27, TMEM87A, MTBP, LRRC63, ATXN2,
TAB1, BCKDK, POP5, GPHA2, EPS8L3, HERC6, TIMELESS, ARL5B, ISCA2, JMJD8, ATRNL1, MAPKAP1, FOXA2, SCLY, WASF1, NTF4, ZNF345, PLEKHH2, SYNPR, MIB2, C4orf46, ZC3H6, KIF11, TACC2, ETFDH,
BLOC1S2, NDUFAF4, THRB, CPM, COL5A1, DSCAML1, PSD2, SLC33A1, SCNN1B, KIF4A, SYNJ2BP, PTCH1, UBIAD1, JDP2, ZNF417, R3HDM2, ZNF2, C1QTNF9B, IGHG3, ADGRB2, GSDMD, CNTN5, PNCK, NMD3, STK32C,
SLC47A2, TPGS2, PSMC5, NPW, TFPI2, POLD4, RNF220, NRAP, SNAPC2, ARMH3, CELSR3, FAM218A, TTK, SLC12A6, MBD3, LPAR1, SAMHD1, SLC7A5, KCTD9, TNFRSF11B, H2AC25, ACY3, GNPDA2, GON7, ERRFI1,
ECHS1, KDF1, KANTR, GABARAP, EPCAM, ANP32E, RGS4, FATE1, ACOXL, SH3TC2, ZNF506, VIRMA, GIT2, MAB21L3, TPPP3, PNPLA4, AKAP7, UBE2Q2, IFRD1, SERPINA3, TCF19, ISCA1, CCDC13, SLC39A11, FAM234B,
TMEM54, PCSK4, FUOM, HSPA1L, ITPRID1, CYB561A3, GPR101, HSD17B10, SLC9A1, SYT17, AQP3, TRGV4, TBCC, GAMT, ARCN1, COX7A1, HTR3A, GAN, ZDHHC7, ACSBG1, UBE4A, S1PR4, CMBL, IL17D, USP39,
SLURP1, DELE1, DDRGK1, TMEM132E, DIPK1A, RNF225, UGT8, RAP2A, C1QL3, KDM4B, GP9, TNFRSF25, MYORG, ANGEL1, DBF4B, SIX5, PLIN5, ZNF518B, COX4I2, HAUS8, NPR2, DNAJC2, GPBP1L1, AXDND1, TSPAN15,
ARMC3, RASIP1, PRG2, NID1, CRYZL1, DSG2, PNPLA2, DEFB1, LSM14A, SOAT1, CORO6, TRIQK, FAM234A, ZNF649, CBR4, PLEKHM1, ATG4D, PCED1A, DDX17, BLOC1S1, GPR78, FBXO33, EIF2S2, CLDN22, PARP11,
CHST1, DNAAF6, METTL4, SPAST, DUOX1, TNFRSF12A, CCDC134, GAL3ST2, SPATA31F3, KPNA7, KCNS3, SLC16A3, XPO6, SPRED1, LRRC58, GRM5, SATL1, SLCO2A1, TUT1, RAI14, CRIP1, MT-CO3, HCN3, TCTN1, DLAT,
RNF227, OPN3, PRRT1B, PRRC2A, NUP43, FAM111B, TRMT2B, DNAJC22, SPATC1, RPS10-NUDT3, CACNG7, SLITRK4, C3orf18, B4GALNT1, POLR2F, IFT43, MBOAT2, ENTR1, USP30, ABCC8, ZMYM2, EID1, PDLIM5, JUNB, GRWD1,
ULK1, ESR2, THAP4, HTR1D, KCNIP2, TEDC2, NCOR2, RINL, PRNP, ESS2, TRIM35, MAPK13, UROC1, MGST3, IL12B, HSD11B1L, POLR3B, NFE2L3, ACSBG2, KMT5A, FBF1, PJVK, DMAP1, FUT7, RREB1,
PRR11, ZIC3, CLDN11, SLC4A3, PTPRZ1, SYNCRIP, HOOK3, GPATCH2, GSTM5, C2CD3, AKNA, AFF4, RASAL2, SUGT1, LETM2, PRDM5, POLR3D, RO60, OR2A5, SPATA7, SNRPA, GNB1L, EPHA10, BARHL1, FAM13A,
GPR153, RUNDC3A, ZNF212, TSKU, NPTX1, AXIN1, FAM240A, WNT10A, C17orf113, CAPN15, ACLY, HIF1A, LAMA5, ANKRD20A4P, KASH5, SRSF8, POFUT1, OTUD1, ZNF484, SETX, DEPDC1, ZNF772, SPAG5, CHRM1, BNIP3L,
LMO2, DIO1, CFLAR, THEMIS2, HIVEP2, MYMK, MOCS3, RPL11, CLDN23, MAST2, SPMIP4, STAU2, NR2C2AP, TSSK2, SOCS1, CDC50B, RPS3A, WNT10B, AGRN, CYP2R1, LRP4, SMKR1, PTPRM, CDKN2D, KLK5,
POTEF, CLIC3, TIMM17B, DENR, FBXL18, ALX1, ZNF66, H3-3A, ITGB1BP1, SERTAD4, EMP3, MRPL44, RWDD1, CNIH2, FZD6, NRF1, MAN2A2, TM4SF1, CCDC169, KLHL26, SGPP2, FAM107A, HEBP2, PLCXD3, RARS1,
SCD, NDUFV1, MICALL1, KLHDC8A, CIRSR, DNAJC17, H2BC17, STARD7, RPL3L, DHCR24, ADK, PWWP2A, PCDH12, SNRPB2, PAK1IP1, PRKCH, ASMTL, TMEM260, TULP2, VNN3P, TBC1D23, TWF1, ARPC5L, CACNB3, ZNFX1,
ASTL, STRN3, SACK1B, TXK, DMTN, THUMPD1, IDO1, SH3PXD2B, UBASH3A, IGLJ5, PLPPR3, FKBP4, MRPS21, NEU1, ABCC10, KMO, SMCO4, RPLP0, HNRNPD, CNGA1, RRAGC, TTC6, SMPDL3A, IGLV1-51, ARHGEF39,
TMEM63B, IGSF3, RNPC3, BANF1, TRAFD1, ARHGEF12, GMPR2, NINJ2, KAT7, MEN1, DEPTOR, SLC2A6, FRS2, TCF7L1, SDC3, ITGA11, MRPL37, TRAJ2, POLR2L, BRCA2, FASTKD2, CARINH, RASA1, FAM120B, PDS5A
